Organism: Homo sapiens
Source: miEAA, GO Annotations indirect mature

microRNAs (2):
- hsa-miR-196a-5p
- hsa-miR-335-5p

microRNA set: intermediate filament polymerization (GO:0045107)
